# PMC9814437-12953 2022 201 MOESM2 ESM.xlsx-Up GO2Protein-Gene Name

Organism: Homo sapiens
Source: Enrichr library Rummagene signatures
Set type: gene sets mined from supplementary tables of open-access papers
Resource: https://rummagene.com/

Labelled up (66):
- AHNAK2 (AHNAK nucleoprotein 2)
- ARID1A (AT-rich interaction domain 1A)
- CDH13 (cadherin 13)
- CDH4 (cadherin 4)
- COIL (coilin)
- CRYZ (crystallin zeta)
- CTCF (CCCTC-binding factor)
- DLAT (dihydrolipoamide S-acetyltransferase)
- DLST (dihydrolipoamide S-succinyltransferase)
- DNAJA3 (DnaJ heat shock protein family (Hsp40) member A3)
- EDEM3 (ER degradation enhancing alpha-mannosidase like protein 3)
- ERLIN2 (ER lipid raft associated 2)
- FADS2 (fatty acid desaturase 2)
- FDFT1 (farnesyl-diphosphate farnesyltransferase 1)
- GHITM (growth hormone inducible transmembrane protein)
- GOLGA3 (golgin A3)
- GPC4 (glypican 4)
- GRPEL1 (GrpE like 1, mitochondrial)
- H1-4 (H1.4 linker histone, cluster member)
- HMGA1 (high mobility group AT-hook 1)
- HMGA2 (high mobility group AT-hook 2)
- HMGN3 (high mobility group nucleosomal binding domain 3)
- HNRNPC (heterogeneous nuclear ribonucleoprotein C)
- HNRNPCL1 (heterogeneous nuclear ribonucleoprotein C like 1)
- HNRNPCL2 (heterogeneous nuclear ribonucleoprotein C like 2)
- HNRNPCL4 (heterogeneous nuclear ribonucleoprotein C like 4)
- IGF2R (insulin like growth factor 2 receptor)
- ITGA6 (integrin subunit alpha 6)
- ITGB1 (integrin subunit beta 1)
- ITPRID2 (ITPR interacting domain containing 2)
- KRAS (KRas proto-oncogene, GTPase)
- KTN1 (kinectin 1)
- LAMC1 (laminin subunit gamma 1)
- LMAN1 (lectin, mannose binding 1)
- MACROH2A1 (macroH2A.1 histone)
- MKI67 (marker of proliferation Ki-67)
- MMP1 (matrix metallopeptidase 1)
- MPRIP (myosin phosphatase Rho interacting protein)
- MTIF2 (mitochondrial translational initiation factor 2)
- NAGLU (N-acetyl-alpha-glucosaminidase)
- NDUFAF1 (NADH:ubiquinone oxidoreductase complex assembly factor 1)
- NDUFAF2 (NADH:ubiquinone oxidoreductase complex assembly factor 2)
- NUMA1 (nuclear mitotic apparatus protein 1)
- NUP210 (nucleoporin 210)
- OPA1 (OPA1 mitochondrial dynamin like GTPase)
- P4HA1 (prolyl 4-hydroxylase subunit alpha 1)
- PDS5B (PDS5 cohesin associated factor B)
- PLOD1 (procollagen-lysine,2-oxoglutarate 5-dioxygenase 1)
- PSIP1 (PC4 and SRSF1 interacting protein 1)
- PSPC1 (paraspeckle component 1)
- RBM26 (RNA binding motif protein 26)
- SAP18 (Sin3A associated protein 18)
- SDHAF4 (succinate dehydrogenase complex assembly factor 4)
- SIGMAR1 (sigma receptor chaperone 1)
- SLC39A6 (solute carrier family 39 member 6)
- SLC4A7 (solute carrier family 4 member 7)
- SLTM (SAFB like transcription modulator)
- SPRY4 (sprouty RTK signaling antagonist 4)
- SRSF4 (serine and arginine rich splicing factor 4)
- STOML2 (stomatin like 2)
- TIMM50 (translocase of inner mitochondrial membrane 50)
- TMPO (thymopoietin)
- TOP1 (DNA topoisomerase I)
- TUFM (Tu translation elongation factor, mitochondrial)
- TYMP (thymidine phosphorylase)
- WDR5 (WD repeat domain 5)

Study: PMC9814437
